GO term: protein modification process
Species: Drosophila melanogaster
Database: Gene Ontology annotations
Description: The covalent alteration of one or more amino acids occurring in proteins, peptides and nascent polypeptides (co-translational, post-translational modifications). Includes the modification of charged tRNAs that are destined to occur in a protein (pre-translation modification).
Identifier: GO:0036211
Synonyms: cellular protein modification process; process resulting in protein modification; protein modification
Parent terms: is a protein metabolic process; is a macromolecule modification
Child terms with annotated genes: protein phosphorylation (19); protein dephosphorylation (1); protein lipidation (1); protein deglycosylation (3); protein histidyl modification to diphthamide (7); protein hydroxylation (3); protein nucleotidylation (1); peptidyl-glutamic acid modification (5); peptidyl-lysine modification (19); peptidyl-methionine modification (1); protein-FAD linkage (2); actin modification (1); N-terminal protein amino acid modification (4); protein deacylation (1); protein acylation (4); post-translational protein modification (301); protein denucleotidylation (1)
Aspect: biological process
Further genes annotated only to more specific terms: 347
Evidence codes: ISS sequence or structural similarity

Genes annotated directly (1):
- UbcE2M (NEDD8-conjugating enzyme UbcE2M): involved in, ISS
